Organism: Homo sapiens
Source: miEAA, miRWalk GO mature

microRNAs (35):
hsa-miR-185-5p, hsa-miR-155-5p, hsa-miR-196b-5p, hsa-miR-138-5p, hsa-miR-365a-3p, hsa-miR-30a-5p, hsa-miR-22-3p, hsa-miR-15b-5p, hsa-miR-192-5p, hsa-miR-769-5p, hsa-miR-23b-3p, hsa-miR-124-3p, hsa-miR-93-5p, hsa-miR-615-3p, hsa-miR-369-5p, hsa-miR-215-5p, hsa-miR-30c-5p, hsa-miR-18a-5p, hsa-miR-125b-5p, hsa-miR-92b-3p, hsa-miR-331-3p, hsa-let-7b-5p, hsa-miR-26b-5p, hsa-miR-19b-3p, hsa-miR-335-5p,
hsa-miR-17-5p, hsa-miR-1-3p, hsa-miR-505-3p, hsa-miR-744-5p, hsa-miR-26a-5p, hsa-miR-148b-3p, hsa-miR-29a-3p, hsa-miR-940, hsa-miR-92a-3p, hsa-miR-7-5p

microRNA set: GO0019433 triglyceride catabolic process
